trichomegaly
Homo sapiens, GenCC gene-disease validity submissions

Identifier: MONDO:0008593

Shown not to apply (1):
- FGF5 (fibroblast growth factor 5): no known disease relationship (autosomal recessive, Labcorp Genetics (formerly Invitae)) PMID:7923352 PMID:24989505
